ro 32-0432
Homo sapiens, DSigDB

Evidence: Therapeutic Target Database

Inhibitor (8):
- GSK3B (glycogen synthase kinase 3 beta)
- PRKCA (protein kinase C alpha)
- PRKCB (protein kinase C beta)
- PRKCD (protein kinase C delta)
- PRKCE (protein kinase C epsilon)
- PRKCG (protein kinase C gamma)
- PRKCQ (protein kinase C theta)
- PRKCZ (protein kinase C zeta)
